Organism: Homo sapiens
Source: Gene Ontology annotations
Aspect: biological process
Evidence codes: IDA direct assay; IEA electronic annotation; IMP mutant phenotype; ISS sequence or structural similarity; NAS non-traceable author statement

Genes annotated directly (4):
- ANGPT1 (angiopoietin 1): involved in, IDA PMID:19297368
- CSGALNACT1 (chondroitin sulfate N-acetylgalactosaminyltransferase 1): involved in, NAS PMID:11514575
- GLCE (glucuronic acid epimerase): involved in, ISS; IEA
- SLC10A7 (solute carrier family 10 member 7): involved in, IMP PMID:30082715; IEA

Genes annotated directly: involved in, IEA (4):
NDST3, NDST4, NDST1, NDST2

Further genes annotated to more specific terms (4):
B3GALT6, B4GALT7, XYLT1, XYLT2

GO term: heparin proteoglycan biosynthetic process
The chemical reactions and pathways resulting in the formation of heparin proteoglycans, which consist of a core protein linked to a heparin glycosaminoglycan. The heparin chain is composed of the repeating disaccharide unit beta-(1,4)-N-acetyl-D-glucosamine-alpha-(1,4)-hexuronic acid, the former being either sulfated or deacetylated on its amino group as well as sulfated on one of its hydroxyl groups, and the latter being a mixture of sulfated and nonsulfated D-glucuronic and L-iduronic acids. Heparin is similar to heparan sulfate but it contains more N-sulfate and O-sulfate groups. Heparin chains are covalently linked to serine/threonine residues (O-linked) of the core protein via a tetrasaccharide linker sequence (xylose-galactose-galactose-glucuronate).
Identifier: GO:0030210
Synonyms: heparin anabolism; heparin biosynthesis; heparin formation; heparin synthesis
Parent terms: is a heparin proteoglycan metabolic process; is a protein O-linked glycosylation via xylose
Child terms with annotated genes: glycosaminoglycan-protein linkage region biosynthetic process (4)
